Organism: Mus musculus
Source: UniBind robust binding sites (part 6 of 8)
Method: ChIP-seq peaks with a well-placed motif match, within 1000 bases of a transcription start site; from most of the collection's experiments

Genes with a site, most supported first, continued:
Pim2, Gm25728, Dynlt3, Tspan7, Bcor, Mir221, Mir222, Dock11, ENSMUSG00000104809, Ndufa1, Rnf113a1, Plac1, Ids, Cetn2, Nsdhl, Gm14748, ENSMUSG00000084289, Amer1, Pfn5, Mir223, Gm14813, Gm14842, Cxcr3, Pin4, Phka1,
Mir421, Mir374b, Mir374c, ENSMUSG00000099126, Abcb7, Zdhhc15, Fnd3c2, Mir361, Morf4l2, Vcf2, Gnl3l, A230072E10Rik, Cltrn, Vegfd, Mid1, Rgs20, Sulf1, Mir206, Lincmd1, Mir30a, Sdhaf4, ENSMUSG00000102495, Gm28437, ENSMUSG00000102093, 1110002O04Rik,
Uggt1, Fer1l5, Lman2l, ENSMUSG00000087589, Gm38115, Unc50, Coa5, Gm26805, Gm16152, Npas2, Rnf149, Il1r2, Gm37347, Pou3f3, ENSMUSG00000060424, Gm20646, ENSMUSG00000041878, ENSMUSG00000090243, Uxs1, Tex30, Gm28151, Stat1, Gm28178, Nemp2, Dnah7a,
Mir7681, Gm36955, Plcl1, Kctd18, Sgo2a, Aox4, Ndufb3, Hycc2, Flacc1, ENSMUSG00000099719, Gm28411, ENSMUSG00000088973, ENSMUSG00000085842, Zdbf2, ENSMUSG00000087561, ENSMUSG00000092705, Mettl21a, Gm28982, Fzd5, Pikfyve, Gm25832, Myl1, Gm28497, Mreg, Teshl,
Catip, ENSMUSG00000093155, Gm50472, Des, Gmppa, Gm28942, ENSMUSG00000113973, ENSMUSG00000113925, Gm29519, Gm37058, Itm2c, Gm45908, Pde6d, Cops7b, Dis3l2, Gm37447, Chrng, Gm19582, Ugt1a10, Spp2, 1700067G17Rik, Asb1, Ankmy1, Thap4, Atg4b,
Gm7889, Gm8004, Gm37779, ENSMUSG00000054006, Gm37407, Il24, Srgap2, Fam72a, Elk4, Klhdc8a, Nuak2, Rbbp5, 6030442K20Rik, Gm29257, Gm28441, Gm1627, Mybph, Rabif, Rnpep, Timm17a, Lmod1, Shisa4, ENSMUSG00000103594, Aspm, Rgs1,
Gm7266, Arpc5, Shcbp1l, Dhx9, Rgs16, Glul, Teddm2, Mir8114, Gm9530, Lhx4, Tdrd5, ENSMUSG00000103705, ENSMUSG00000101523, 1600012P17Rik, 4930523C07Rik, ENSMUSG00000104111, Gm19057, Mettl13, Gm22434, Selp, Gm26685, ENSMUSG00000080561, Gm37559, Mir6347, Tmco1,
Usp21, Gm37154, Gm37950, Pigm, Igsf9, ENSMUSG00000104351, Cfap45, Ifi208, Ifi202b, ENSMUSG00000103588, Rgs7, Cep170, Spmip3, Ahctf1, ENSMUSG00000073486, Gm31728, Gm37267, Parp1, H3f3a, H3f3aos, Trp53bp2, ENSMUSG00000073482, Gm38332, Gm37662, Gm37491,
1700023G09Rik, Spata17, Gpatch2, Kctd3, Cenpf, Ptpn14, ENSMUSG00000103964, Spata45, Pacc1, Lpgat1, Nek2, Gm38037, Gm21781, Rmnd1, Dcph1, ENSMUSG00000112179, B430219N15Rik, 4930598N05Rik, Shprh, Epm2a, Rpl17-ps11, B230208H11Rik, Phactr2, Abracl, Perp,
Mir6413, ENSMUSG00000092051, Gm48189, Myb, ENSMUSG00000110967, ENSMUSG00000097739, Raet1d, Mir7663, Gm9767, L3mbtl3, Echdc1, ENSMUSG00000110830, Mfsd4b2, ENSMUSG00000090708, ENSMUSG00000111293, Pdss2, Cd24a, Crybg1, Gm47388, Gm47017, Gm48053, Hsf2, 4930467K11Rik, Gm23058, Ddit4,
Anapc16, Ascc1, Slc29a3, ENSMUSG00000112592, Pldi, Mir466j, Prf1, Pald1, Tspan15, Rufy2, Herc4, ENSMUSG00000045391, Sirt1, Gm49454, Zfp365, Tfam, Ipmk, Specc1l, Adora2a, Gm48148, Ggt1, Cabin1, Pcnt, Pofut2, Gm10941,
Gm22871, Gm22394, Cfap410, ENSMUSG00000112662, ENSMUSG00000112641, ENSMUSG00000112652, Mier2, Gzmm, Polrmt, Polr2e, Cbarp, Pcsk4, Reep6, Uqcr11, Ap3d1, Gm17151, Jsrp1, Gng7, Diras1, Gm16099, Thop1, Ankrd24, AU041133, Gm8188, Gm37908,
ENSMUSG00000111487, Ckap4, ENSMUSG00000112326, Ascl4, Rtcb, Fbxo7, ENSMUSG00000097692, Gm19989, Nup37, Parpbp, Gnptab, Gm48144, Ikbip, Apaf1, Mir1931, Amdhd1, 5730420D15Rik, ENSMUSG00000112289, Gm33377, Gm47724, ENSMUSG00000117008, 4930556N09Rik, Dcn, Galnt4, Gm48768,
Slc6a15, Otogl, Ppp1r12a, E2f7, Zdhhc17, Gm28592, ENSMUSG00000112430, ENSMUSG00000112242, ENSMUSG00000112458, ENSMUSG00000112470, ENSMUSG00000112402, Gm47480, Rassf3, ENSMUSG00000111926, Gm36208, Tafa2, Arhgap9, Shmt2, Gls2, Apon, ENSMUSG00000088393, Mir6915, Ikzf4, Cdk2, Dgka,
ENSMUSG00000081208, Sfi1, Pik3ip1, Gm12592, Smtn, Dusp18, Gal3st1, ENSMUSG00000084170, Mtfp1, Rnf215, Tbc1d10a, Nefh, Gm25142, Polm, Myo1g, Ccm2, Gm24000, Gm11979, Ppp3r1, Meis1, Actr2, Ehbp1, Xpo1, Dema1, Bcl11a,
ENSMUSG00000086439, Stc2, Il9r, Snrnp25, Mpg, Sh3pxd2b, Efcab9, 4930469K13Rik, ENSMUSG00000081571, ENSMUSG00000080749, Mir146, ENSMUSG00000082750, 4930597A21Rik, Thg1l, Adam19, Cyfip2, Itk, Trim7, Grm6, Sar1b, Tcf7, ENSMUSG00000085718, Kif3a, A430108G06Rik, Slc22a21,
Slc36a1, ENSMUSG00000081107, Gm22884, Gm12238, Zfp39, ENSMUSG00000086063, ENSMUSG00000108457, Rasd1, ENSMUSG00000088956, Map2k3, Adora2b, Cox10, ENSMUSG00000087497, Hs3st3a1, Elac2, Myocd, Stx8, Cfap52, Gm12304, Slc25a35, Gucy2e, Kcnab3os, Kdm6bos, Wrap53, Trp53,
Mpdu1, Spem3, Camta2, Gm12320, Derl2, Gm57849, Mybbp1a, ENSMUSG00000105756, P2rx1, Shpk, Aspa, Serpinf1, Gm12336, Gm16075, Cpd, Gm45027, Pipox, ENSMUSG00000064540, Snord4a, Proca1, Bltp2, Gm11195, Sarm1, Gm11204, Crlf3,
C030013C21Rik, Gm11418, Rad51d, Nle1, Snord7, ENSMUSG00000081449, Wfdc21, Tada2a, Dhrs11, Bcas3, Brip1, Tubd1, Rps6kb1, Gm11478, Gm22387, Lpo, Mks1, Vezf1, Akap1, Cox11, Stxbp4, Nme2, Ppp1r9b, Pdk2, Sp6,
Npepps, Srcin1, Lasp1, ENSMUSG00000093013, Stac2, Med1, ENSMUSG00000085955, Med24, Wipf2, Gjd3, Ccr7, Smarce1, Gm52966, Krt16, ENSMUSG00000086163, P3h4, Odad4, Cnp, Hspb9, Hcrt, Mir6928, Psmc3ip, Ramp2, Aarsd1, ENSMUSG00000065767,
Fam187a, Kif18b, Lyzl6, Cyb561, Gm9910, Tcam1, Prr29, 1810010H24Rik, Bptf, Nol11, Axin2, Slc39a11, Mtnap1, Vcf1, Nherf1, Hid1, Armc7, Gga3, Mrps7, Tsen54, Caskin2, Itgb4, Fbf1, Rhbdf2, Snord1a,
Tha1, Pgs1, C1qtnf1, Gm11747, Cbx4, Ccdc40, Tbc1d16, Sgsh, Slc26a11, Cep131, Bahcc1, 0610009L18Rik, Nploc4, Pcyt2, Sirt7, Mir6936, Dus1l, Gm28192, Cybc1, Foxk2, Gm48001, Adcy3, ENSMUSG00000112829, Ncoa1, Pfn4,
Fam228b, Sf3b6, Smc6, Gen1, Gm18114, Hpcal1, Adam17, Gm49586, ENSMUSG00000057160, Rps7, Adi1, Fam110c, Tspan13, ENSMUSG00000091007, Gm18442, ENSMUSG00000113933, Gm19220, Dtd2, ENSMUSG00000112412, Egln3, Gm24296, Psma6, Mgat2, Rpl36al, 5830428M24Rik,
Cdkl1, ENSMUSG00000020992, Gm48747, Gm46355, ENSMUSG00000113707, Dact1, 4930404H11Rik, Six4, Gm48656, Gm48823, Gm11042, ENSMUSG00000113031, Ppp2r5e, Plekhg3, Mir5135, Pigh, Rdh12, 9430078K24Rik, Gm30025, Dcaf5, Galnt16, Dpf3, Gm47681, Numb, Ptgr2,
Isca2, Npc2, Rps6kl1, Eif2b2, Angel1, Snw1, Ston2, Gm47139, Efcab11, Tdp1, Rps6ka5, Gm20701, Gm47042, Btbd7, ENSMUSG00000090185, Otub2, Serpina6, Serpina3c, ENSMUSG00000091573, Serpina3g, Bdkrb1, B830012L14Rik, Gm47187, Mok, 4921507G05Rik,
Coa8, Bag5, ENSMUSG00000113088, Akt1, Crip1, Tedc1, Ighv1-5, ENSMUSG00000098357, ENSMUSG00000102888, Ighv1-42, Ighv1-53, ENSMUSG00000102313, ENSMUSG00000102332, Ighv1-64, Gm5034, ENSMUSG00000114030, Akr1e1, ENSMUSG00000094772, Gm46401, Dip2c, Chrm3, Gpr137b-ps, Gm48778, Epdr1, ENSMUSG00000082396,
H1f5, H4c17, ENSMUSG00000105256, Vmn1r210, ENSMUSG00000105109, H4c4, H1f4, Gm11338, H1f1, Gm11343, ENSMUSG00000084788, Foxc1, Gm47662, Serpinb9d, Ripk1, F13a1, ENSMUSG00000100760, Gm47730, Gm40915, Ssr1, Slc35b3, ENSMUSG00000096932, Gm47039, Rps17-ps1, ENSMUSG00000114247,
ENSMUSG00000100071, Nol7, Gm47455, Gmpr, Kif13a, ENSMUSG00000114843, Ptpdc1, Fam120a, Gm26651, Gm37872, Diras2, Drd1, Gm16578, Tspan17, Uimc1, F12, Fam193b, Tmed9, Txndc15, Macroh2a1, ENSMUSG00000110477, Spock1, Kif27, Gm47918, Spata31d1e,
Fbp2, Gm47583, Gm47588, ENSMUSG00000102282, Gm47123, ENSMUSG00000044081, Zfp85, Nkd2, Gm47467, Gm3926, Arsk, Skic3, Mir9-2, ENSMUSG00000102969, Cox7c, Ssbp2, Acot12, 4833422C13Rik, Tbca, Wdr41, Sv2c, ENSMUSG00000100475, ENSMUSG00000114425, ENSMUSG00000114348, ENSMUSG00000062461,
Ocln, Cdk7, Gm47533, ENSMUSG00000114730, Cwc27, Srek1ip1, Shisal2b, Gm24527, ENSMUSG00000093334, ENSMUSG00000114307, Gm38397, Setd9-ps, Gm15324, Mir449a, Mir449b, ENSMUSG00000088814, ENSMUSG00000114659, ENSMUSG00000093072, Emb, Gm17509, Tmem267, 3110070M22Rik, ENSMUSG00000114375, Tcstv4, Dnase1l3,
Abhd6, Pxk, Kctd6, Gm48321, Ube2e1, Gm21738, Zswim8, Ppif, Lrtm1, Mustn1, Nek4, Nisch, Gm49252, 3425401B19Rik, Ldb3, Gm49024, Gm24394, Gpr15lg, Prxl2a, ENSMUSG00000089901, Gm49101, ENSMUSG00000115209, Gm49123, Cdkn3, Mapk1ip1l,
ENSMUSG00000021846, Gm49310, Gm49519, Klhl33, Gm26328, Trav14-1, Trav13-2, Trdj1, ENSMUSG00000064742, 4931414P19Rik, Cdh24, Gm17606, Tm9sf1, Gm49747, Parp4, Fgf9, Amer2, Gm5802, ENSMUSG00000114571, Neil2, Gm48449, Pbk, ENSMUSG00000057913, Gm47010, Fndc3a,
Siah3, Cog3, Gm49002, ENSMUSG00000115450, Cnmd, Slain1, ENSMUSG00000093192, Gm48937, Gm22379, Ptger4, C9, Cplane1, Il7r, Rai14, 4930556M19Rik, Npr3, Cdh10, ENSMUSG00000115840, Gm48996, Snord123, Matn2, Stk3, ENSMUSG00000115834, Gm49282, Gm41307,
Cthrc1, ENSMUSG00000097232, Rad21, ENSMUSG00000115137, Dscc1, Gm49211, Derl1, Tbc1d31, Gm22488, ENSMUSG00000097493, ENSMUSG00000116498, Ccn4, Gm24787, ENSMUSG00000099034, Gm9568, Mroh6, Pycr3, Eppk1, Oplah, Cyc1, Mroh1, Hsf1, Bop1, Cpsf1, Zfp251,
Commd5, Cacng2, ENSMUSG00000092375, Pvalb, Csf2rb, Mfng, Gcat, Ankrd54, Tomm22, Gm16575, Grap2, Gm49512, Tob2, Gm49476, ENSMUSG00000116157, Smim45, Septin3, Naga, Gm20324, Tcf20, Serhl, Bik, Ttll12, Ttc38, Trmu,
Gm49548, Selenoo, Plxnb2, Shank3, Gm22045, ENSMUSG00000095638, Rpap3, Tmem106c, Cacnb3, Arf3, Gm49442, Kcnh3, Gm25999, Gm49458, Fam186b, Asic1, Cers5, Gm25897, Acvrl1, Krt80, Krt90, Gm49426, ENSMUSG00000105682, Spryd3, Csad,
Zfp740, Sp7, Hoxc11, Gtsf1, Or1f19, Zfp597, ENSMUSG00000084304, Usp7, Tnfrsf17, Cpped1, Rrn3, Cep20, ENSMUSG00000116324, Cebpd, ENSMUSG00000115882, Dnm1l, 2610318N02Rik, Mir130b, Mir301b, Gm6440, Ccdc116, Ydjc, Thap7, Gm49785, Dgcr2,
Gm20518, Mir6366, Tango2, 2510002D24Rik, Gm28539, Eif4g1, Clcn2, Tmem41a, Mir8095, Dnajb11, Tbccd1, ENSMUSG00000084439, Masp1, Gm45338, Gm46545, A230028O05Rik, Il1rap, Plaat1, Gm49757, Gm49756, Gm49705, Gm49713, Gm26769, Kalrn, Gm23518,
ENSMUSG00000079595, Maats1os, Zbtb20, Gramd1c, Cfap44, Cd200r1, Cd200r2, Gm17928, Btla, Gm16011, Phldb2, Plcxd2, Cip2a, ENSMUSG00000022639, ENSMUSG00000116919, Senp7, Col8a1, ENSMUSG00000104456, Pros1, Cggbp1, Gm49631, Gm45029, Cxadr, App, Hemk2,
Rwdd2b, Map3k7cl, ENSMUSG00000055972, Cfap298, ENSMUSG00000116607, Tmem50b, Donson, Gm10785, Atp5po, ENSMUSG00000087190, Mrps6, Slc5a3, Gm49711, 1810053B23Rik, ENSMUSG00000116947, Gm31641, Mir6964, Tiam2, Tmem242, Rnaset2b, Gm49721, Sod2, Tcte2, Gm49936, Dact2,
Gm34510, Pdcd2, Prdm9, BC002059, Zfp160, ENSMUSG00000076137, Zfp54, Zfp944, Zfp758, Prss21, Kctd5, Abca3, ENSMUSG00000095396, Ndufb10, ENSMUSG00000117577, Haghl, Rhbdl1, Rhot2, Wfikkn1, Gm16278, Rgs11, Gm50007, Gm17382, Gm49874, Tulp1,
Ppil1, Gm50068, ENSMUSG00000103207, Abcg1, Tff1, Slc37a1, ENSMUSG00000118295, Ndufv3, ENSMUSG00000093323, Gm50222, Zfp871, Zfp870, Zfp952, Zfp763, Zbtb22, B3galt4, ENSMUSG00000092383, H2-Oa, Notch4, Pbx2, Ltb, Mir6973a, Gm18733, Cdsn, 2300002M23Rik,
ENSMUSG00000093921, Nrm, Gm20508, Trim15, Trim31, Rnf39, Gabbr1, Or12d2, Or2h15, ENSMUSG00000118642, Slc25a27, Cyp39a1, Cul7, Trerf1, Prickle4, Mdfi, Trem5, ENSMUSG00000117009, Sult1c2-ps1, Mpnd, Plin4, Kdm4b, Ranbp3, Slc25a23, Tnfsf9,
4930583I09Rik, Tmem232, Gm49871, Twsg1, Ddx11, 1700016K05Rik, Ptprm, Gm25406, Ehd3, Dpy30, Heatr5b, Gpatch11, Eif2ak2, Prkd3, Rmdn2, Gm37555, ENSMUSG00000117375, Map4k3, ENSMUSG00000054957, Kcng3, Gm19696, 0610012D04Rik, Cul2, Kif5b, Cetn1,
Rock1, Gm15956, Lama3, Gm50093, Zfp397, Zscan30, Gm18085, Galnt1, Elp2, Polr2d, Gm26533, Ercc3, Gypc, Nrep, Gm10549, Pkd2l2, ENSMUSG00000091842, ENSMUSG00000118358, C330008A17Rik, Pcdhgc4, Fchsd1, Gm50409, ENSMUSG00000046487, Tmed7, Eif1a,
ENSMUSG00000117429, ENSMUSG00000117411, Commd10, ENSMUSG00000117588, Sncaip, Snx24, Gramd2b, Ndst1, Gm46637, Lncbate10, ENSMUSG00000097324, Il17b, Pcyox1l, St8sia3os, Gm50352, ENSMUSG00000118163, Zfp532, Gm50153, Afg3l2, Ldlrad4, ENSMUSG00000088659, Mbd2, Smad4, Ska1, Acaa2,
ENSMUSG00000088689, Gm23119, Lipg, 2010010A06Rik, Pias2, Haus1, Slc14a1, Mbp, Gm50347, 2210420H20Rik, Gm50356, 4930445N18Rik, Cyb5a, Gm48683, ENSMUSG00000024869, Nudt8, 4833408A19Rik, Ankrd13d, Pcx, Slc29a2, Klc2, ENSMUSG00000117710, Eif1ad, Banf1, Sart1,
ENSMUSG00000117959, 4930481A15Rik, Drap1, AI837181, Fibp, ENSMUSG00000117966, Ehbp1l1, Gm16538, Batf2, Nrxn2, ENSMUSG00000096774, Atl3, Gm25894, Snora57, 1810009A15Rik, Mir5136, Gm49416, B3gat3, Eef1g, Ahnak, Scgb1a1, Gm36913, Rab3il1, Syt7, Tmem216,
Pepf, AW112010, ENSMUSG00000099757, Gm45119, Ostf1, Nmrk1, ENSMUSG00000053279, ENSMUSG00000118273, Fxn, Glis3, Slc1a1, ENSMUSG00000100075, ENSMUSG00000068466, Insl6, Pdcd1lg2, Asah2, Kif20b, Gm32081, ENSMUSG00000087783, Cyp26a1, Pdlim1, Hoga1, Slc25a28, ENSMUSG00000100417, Pprc1,
Gbf1, Arl3, Sfxn2, Calhm2, Mir8090, Nrap, Plekhs1, Gm32441, Vwa2, Gfra1, Eno4, Shtn1, ENSMUSG00000087355, Gm36988, Usp6nl, ENSMUSG00000118578, Gm37340, Gm13221, Gata3, Itih5, Gm37343, Prkcq, Mindy3, Trdmt1, Gm38273,
ENSMUSG00000086340, Bmi1, Gm13332, Gm13346, ENSMUSG00000085353, Apbb1ip, Gm13459, Cysrt1, Npdc1, Edf1, Qsox2, Gm13568, Surf4, Stkld1, Wdr5, Gm25541, Gm13421, Fcnb, Gbgt1, Gfi1b, Coq4, Trub2, Spout1, Nup188, Dolk,
Cstad, Gm32316, Fubp3, Gm13442, ENSMUSG00000090157, Bbln, St6galnac4, Tor2a, Niban2, Gm13523, ENSMUSG00000085087, Pbx3, Cutal, Gsn, Glt6d2, Pdcl, Zbtb26, Wdr38, ENSMUSG00000085755, Golga1, ENSMUSG00000098320, Fmnl2, Ccdc148, Stk39, Spc25,
Gm13614, Ubr3, Gorasp2, Gm26558, Dcaf17, Slc25a12, Pdk1, Gm13746, Cdca7, Sp3os, Chrna1, Chrna1os, Chn1, Atp5mc3, Lnpk, ENSMUSG00000087205, Ube2e3, Cerkl, Zswim2, Slc43a3, Or4c119, Or4c126, Or4b1, Celf1, Mir6999,
Api5, ENSMUSG00000106196, Traf6, Gm13905, ENSMUSG00000065683, ENSMUSG00000076234, Gm13875, Them7, Rcn1, Ccdc34, Nutm1, Nop10, Emc4, Ryr3, ENSMUSG00000087106, Zfp770, Dph6, Gm13972, ENSMUSG00000093368, Fsip1, Ankrd63, Inafm2, Bahd1, Oip5os1, Nusap1,
Oip5, Rpap1, ENSMUSG00000087458, Sptbn5, Ttbk2, Tmem62, ENSMUSG00000105465, Ccndbp1, Ppip5k1, Hypk, Gm14018, Mfap1a, Frmd5, ENSMUSG00000081219, Slc28a2b, Slc30a4, Sqor, Cep152, Kcnip3, Mertk, ENSMUSG00000087015, Dnaaf9, Gfra4, Cenpb, Mir103-2,
Rnf24, Gm39938, Slc23a2, Gm14051, Btbd3, Kif16bos, Snrpb2, Snord17, Zfp133-ps, Kiz, Zfp937, Acss1, E130215H24Rik, Fkbp1a, ENSMUSG00000087433, 4930556L07Rik, 1700030C14Rik, Id1, ENSMUSG00000089898, Cbfa2t2, Actl10, Zfp341, ENSMUSG00000097602, Raly, ENSMUSG00000084897,
Ggt7, Gm15557, Cep250, Cnbd2, Norad, Sla2, ENSMUSG00000084113, Gm16751, Chd6, Gm45447, Gm29229, Sgk2, Mybl2, Pkig, Tomm34, Spint5, Slc12a5, Gm23201, ENSMUSG00000077698, Snai1, Gm14237, AY702102, Cyp24a1, Mims2, Ankrd60,
Atp5f1e, Gm14403, Ppp1r3d, Fam217b, Gid8, ENSMUSG00000098051, Lime1, Zbtb46, Dnajc5, Gm8826, Gm23592, 4930539M17Rik, Gm6236, Impa1, Gm22795, Lrrcc1, Gm5150, Cyp7b1, Cpb1, Gm43671, Gm37136, Ect2, 1700125G22Rik, Nceh1, Pld1,
Gm38066, Lrrc34, Lrriq4, Slc7a14, Gm38025, Zmat3, Usp13, Mfsd8, Abhd18, Gm2011, 4930577N17Rik, Ndufc1, ENSMUSG00000065070, ENSMUSG00000104161, Postn, Gm42842, Selenot, Erich6, Gpr171, Gm24382, Gm38326, ENSMUSG00000103502, Slc33a1, 1110032F04Rik, Gm37380,
Rpl32-ps1, Nmd3, Serpini1, Plrg1, ENSMUSG00000103261, Mnd1, Glt28d2, Gm37240, ENSMUSG00000106508, Lrba, Sh2d2a, Bcan, Gm3764, Ssr2, Fdps, ENSMUSG00000105204, Gm22642, ENSMUSG00000097004, She, Gm23723, Gm43712, Jtb, Gatad2b, ENSMUSG00000105350, S100a5,
Ivl, Lce1f, Lingo4, Golph3l, Gm42671, Gm43436, Rprd2, C920021L13Rik, Sf3b4, ENSMUSG00000097204, ENSMUSG00000097299, ENSMUSG00000097539, Gm22581, Gm42783, Fmo5, Notch2, Phgdh, Zfp697, Gdap2, Wdr3, ENSMUSG00000053957, Gm12490, Mab21l3, Gm43244, Gm43242,
Ngf, Phtf1, Phtf1os, Gm24223, Gm43846, Gm53046, Ovgp1, Dennd2d, Gpr61, Psrc1, Gm12522, Wdr47, Gpsm2, Rnpc3, Frrs1, 4930455H04Rik, Rwdd3, Tlcd4, Fnbp1l, Usp53, Myoz2, Gm43744, Gm43005, Gm42514, Fam241a,
Col25a1, Lef1, Hadh, ENSMUSG00000083610, Gm43428, Gm42822, Dnajb14, 1110002E22Rik, Tspan5, 9530052C20Rik, Col24a1, Ddah1, Rpf1, Gm16325, Ak5, Lrriq3, Fpgt, 1810013D15Rik, Cth, Penk, ENSMUSG00000085996, Asph, ENSMUSG00000092724, Trp53inp1, Rbm12b1,
Runx1t1, Cpne3, ENSMUSG00000078772, Ggh, Mms22l, Lyrm2, Smim8, ENSMUSG00000082008, Bag1, Chmp5, Aqp3, Gm26049, Dcaf12, Kif24, Nudt2, ENSMUSG00000087142, Clta, Melk, Hemgn, Tbc1d2, Gm12434, Msantd3, 4930522O17Rik, ENSMUSG00000084970, ENSMUSG00000085020,
Svep1, Ptgr1, Rpsa-ps11, E130308A19Rik, Akna, Megf9, Gm11228, Gm11268, Snapc3, Gm12421, Mir31, Tusc1, Eqtn, ENSMUSG00000052767, Gm12851, Usp1, ENSMUSG00000092763, Ak4, Dnajc6, Gm12726, Gm26047, ENSMUSG00000106163, Gm37253, Cimap2, Lrrc42,
Ift25, Czib, Kti12, Eps15, Gm12830, Foxd2, Foxd2os, Nasp, Akr1a1, Ccdc163, Mmachc, ENSMUSG00000086890, Gm22980, Snord38a, Rps8, Tmem53, Armh1, B4galt2, Gm12841, Dph2, AU022252, Hivep3, Scmh1, Smap2, Col9a2,
ENSMUSG00000086443, Bmp8a, 4933427I04Rik, ENSMUSG00000086275, Mycbp, Dnali1, Mrps15, Gm12937, Azin2, Nhsl3, Sync, Ccdc28b, Snord85, Gmeb1, Taf12, ENSMUSG00000080615, Gm12981, Wdtc1, Hmgn2, Crybg2, ENSMUSG00000087270, Fuca1, ENSMUSG00000059291, Hnrnpr, Kdm1a,
Eif4g3, Hp1bp3, ENSMUSG00000078519, Sh2d5, Padi4, Fbxo42, ENSMUSG00000048406, Gm13059, Fhad1, Tmem51, Tmem51os1, Ubiad1, Gm23318, Tardbp, Spsb1, Gm13090, Plekhg5, Espn, Gpr153, Gm25880, Dffb, Cep104, Ttc34, Prxl2b, Tnfrsf14,
Pank4, Rer1, Morn1, Cfap74, Tmem52, Fndc10, Aurkaip1, Isg15, Noc2l, Gm43017, Gatad1, ENSMUSG00000086528, ENSMUSG00000085352, Sema3c, Ptpn12, Lrrc17, ENSMUSG00000073152, Kmt2e, Rint1, 2900005J15Rik, Paxip1, Tyms, Selenoi, Cimip2c, Gm43808,
Ost4, Preb, Trim54, Ppm1g, Gm9970, ENSMUSG00000107142, Mir3473e, Slbp, ENSMUSG00000106834, Mxd4, Dok7, Htra3, Zbtb49, Lyar, Tmem128, Zfp518b, Gm43176, Dhx15, 9230114K14Rik, C130083M11Rik, 8030423F21Rik, Sepsecs, Anapc4, Gm45495, ENSMUSG00000077696,
Stim2, Gm42639, Gm3716, ENSMUSG00000118495, Klhl5, Gm42725, ENSMUSG00000107050, N4bp2, ENSMUSG00000106978, Nsun7, ENSMUSG00000084544, ENSMUSG00000106706, Apbb2, Gm43280, Limch1, ENSMUSG00000106837, Commd8, Nfxl1, 1700025M24Rik, Cwh43, Sgcb, Gm43799, Snora26, Dancr, Gm43416,
Lnx1, Gm42575, Gm6116, Cep135, Arl9, Hopx, ENSMUSG00000087541, ENSMUSG00000107232, Stap1, Csn3, Gm43432, Mob1b, Dck, Slc4a4, Alb, Cxcl5, Ppbp, Cxcl3, ENSMUSG00000088075, Btc, Shroom3, Gm6450, ENSMUSG00000094471, Gm43144, Enoph1,
2310034O05Rik, Hsd17b13, Gbp8, Gbp4, Fgfrl1, A430073D23Rik, Pgam5, Gm42778, Gm43676, Sgsm1, Cmklr1, Gm43336, Gm42797, Cox6a1, ENSMUSG00000107288, Gcn1, Mir7029, Cit, Rfc5, ENSMUSG00000086075, Fbxw8, Gm43275, Gm43274, Gm16064, Gm42655,
Plbd2, Gm43579, Dtx1, Oas1g, Oas1a, Gm15547, Cux2, Hvcn1, Fam216a, Gpn3, Gm43360, Setd1b, Gm15751, Mir7647, Zcchc8, ENSMUSG00000105875, Hip1r, Pitpnm2, Sbno1, ENSMUSG00000099144, Gm37415, Rilpl1, Gm43034, Ncor2, Gm43752,
Bri3bp, Gm42980, Vkorc1l1, Gm43482, Ncf1, Mir7228, 9030607J07Rik, Cldn4, Mlxipl, Fzd9, Nsun5, Prkrip1, Muc3a, Ache, Slc12a9, Gm43012, Gigyf1, Nyap1, Cyp3a13, Ap4m1, Mcm7, Lamtor4, Gpc2, Stag3, Gm43720,
A430033K04Rik, Pdgfa, Ints1, Chst12, Rnf216, Gm43397, Kdelr2, Gm20635, Eif2ak1, Aimp2, ENSMUSG00000079109, ENSMUSG00000105542, Rnf6, Mtif3, Flt3, ENSMUSG00000107037, ENSMUSG00000106733, Gm15406, Gm15411, Gm24105, ENSMUSG00000105790, ENSMUSG00000064704, Tex26, Stard13, Tfpi2,
Gng11, Sem1, Mios, Nxph1, Gm42573, Wasl, Gpr37, Flnc, Tspan33, Nrf1, 1700012C14Rik, Tmem209, Ssmem1, Mir29b-1, ENSMUSG00000104030, ENSMUSG00000087613, Akr1b1, Fam180a, ENSMUSG00000080242, Gm7492, D630045J12Rik, Mir7670, Parp12, 4930599N23Rik, Tmem178b,
Gm26833, Or9a4, Trbj2-4, Trbj2-5, Trbj2-7, Trbj2-6, Trbv31, Gstk1, Ezh2, Pdia4, Zfp398, Gm16630, ENSMUSG00000107574, Gm10242, Aoc1l1, Fam221a, Gm32479, Hoxa4, Hoxa5, Hoxa11, ENSMUSG00000098435, ENSMUSG00000098683, ENSMUSG00000098717, ENSMUSG00000098969, ENSMUSG00000098538,
Hibadh, ENSMUSG00000108081, Fkbp14, Itprid1, Avl9, Herc3, Tigd2, Gm43893, Gng12, ENSMUSG00000053442, Serbp1, Igkv14-130, Gm25436, Igkv14-111, Igkv10-96, Igkv10-95, Igkv12-89, Gm44186, Tmem150a, Mrpl19, Mogs, Gm43890, B230319C09Rik, Gm33024, Gm44012,
ENSMUSG00000108118, Cnbp, ENSMUSG00000107798, Copg1, ENSMUSG00000108010, Abtb1, Gm15612, Iqsec1, Nup210, ENSMUSG00000097462, ENSMUSG00000045095, Gm20705, Gm33201, Gm18422, Itpr1, Gm23244, Rpusd3, Gm43963, Gm17482, ENSMUSG00000107704, Tmem40, Plxnd1, Gm29509, Ankrd26, Ccdc77,
Il17ra, Slc25a18, Gm44132, Clec4n, Gm22916, 1700027F06Rik, C1rl, C1rb, Grcc10, Rnu7, Atn1, Gm45234, Gnb3, Gm44056, Tead4, ENSMUSG00000037827, Klre1, Klra14-ps, Klra3, Etv6, Lrp6, ENSMUSG00000071141, Gm44069, Pik3c2g, 4930579D09Rik,
Gm44270, 1700034J05Rik, ENSMUSG00000082093, ENSMUSG00000108761, Gm15494, Gm44877, Sbk2, Zfp667, Zfp78, Gm20715, Zim1, Zik1, Zfp551, Zfp329, Bicra, Kptn, Slc8a2, Dhx34, Inafm1, Zc3h4, Ccdc61, Mypop, ENSMUSG00000074355, Dmwd, Gm23099,
Bloc1s3, Trappc6a, Gemin7, Zfp296, Zfp109, Zfp94, Cadm4, Zfp428, Zfp526, Pafah1b3, Ceacam2, Ltbp4, Gm26891, Zfp780b, Fbxo27, Sirt2, Nfkbib, Rinl, Wdr87, Zfp84, Gm17199, Zfp74, ENSMUSG00000063623, Zfp14, Zfp82,
Gm44872, Zfp146, Gm5113, ENSMUSG00000078380, ENSMUSG00000108737, Lsm14a, ENSMUSG00000108732, ENSMUSG00000086631, Gm44836, ENSMUSG00000093153, Ankrd27, Rgs9bp, Dpy19l3, Zfp507, E130304I02Rik, Gm30684, Klk10, Fuz, ENSMUSG00000109111, Gm15545, Prmt1, Gm23585, Izumo1, Cyth2, Gm45444,
Grwd1, ENSMUSG00000110020, Grin2d, Spty2d1, Mrgprb2, Htatip2, Prmt3, Fancf, Atp10a, ENSMUSG00000096893, Gm44718, Lrrk1, Asb7, Lins1, Gm44755, Igf1r, Pgpep1l, Fam169b, Rgma, A730056A06Rik, Chd2, Akap13, Gm44835, Det1, ENSMUSG00000108791,
Mesp1, Gm45718, Zfp592, Homer2, Ramac, ENSMUSG00000030636, Fah, Gm44751, Tenm4, Gm22226, Ints4, Gm15635, Gm37716, Arhgef17, Gm20476, Mir139, ENSMUSG00000073985, Stim1, Trim21, Or52k2, Or52ae9, Hbb-bh1, Smpd1, Hpx, Trim3,
Gvin2, Or5p51, ENSMUSG00000109749, Mical2, 4930543E12Rik, Bmal1, Gm15994, Copb1, ENSMUSG00000084492, Smg1, 4930583K01Rik, Gm45155, Itpripl2, Ccp110, ENSMUSG00000108697, Cog7, Gm44987, Gm44745, Nsmce1, Tufm, Slx1b, AI467606, Spn, Zfp764, Zfp668,
Gm22809, Tgfb1i1, Tial1, Gm32816, ENSMUSG00000093125, Mcmbp, 2310057M21Rik, ENSMUSG00000050066, Ebf3, Gm45397, Or13a19, Tmem80, Deaf1, Tnnt3, ENSMUSG00000108977, LTO1, Bc1, Gm45181, Mrgprf, Insr, Retn, Cers4, ENSMUSG00000040467, Abhd13, ENSMUSG00000110245,
Arhgef7, Tex29, Mir1968, Coprs, Arhgef10, Kbtbd11, BB014433, Gm10060, Gm21769, 2610005L07Rik, Vps36, Ap3m2, ENSMUSG00000054822, Tcim, Ido1, ENSMUSG00000110110, Gm45237, Thap1, Gm31898, ENSMUSG00000110345, Zfp703, Unc5d, Dusp26, Rnf122, Nrg1,
Dctn6, Gm45349, Mfhas1, Gm35520, Tusc3, ENSMUSG00000109789, Adam39, Pdgfrl, Cfap97, Slc25a4, Gm45253, Cenpu, ENSMUSG00000074357, Gm45830, Gm45360, Hpf1, Gm16179, 4930512H18Rik, Ddx60, Gm45418, Gm22018, Gm15656, Lpl, Atp6v1b2, Atp13a1,
Gmip, Pbx4, Upf1, Crlf1, Rex1bd, Isyna1, Pde4c, Slc5a5, Fam32a, Cherp, Sin3b, Gm45406, Slc10a7, Lsm6, Zfp827, Gm45430, Gm18001, Asf1b, Gm10644, Samd1, Mir8111, Dcaf15, Nacc1, Hook2, Trir,
Zfp791, Vps35, ENSMUSG00000098534, Cnep1r1, Ccl17, Dok4, Adgrg3, Drc7, ENSMUSG00000110489, B3gnt9, Agrp, Nutf2, ENSMUSG00000110586, Pla2g15, Slc7a6os, Prmt7, Cdh3, Nob1, Gm45900, Gm17720, ENSMUSG00000090039, Rfwd3, Ldhd, Gm22827, Mphosph6,
ENSMUSG00000074065, Cdh13, Mlycd, Mbtps1, Cotl1, Klhl36, Crispld2, 1700016A09Rik, Gm26537, Banp, Gm27011, Zfpm1, Spg7, Tubb3, Ccsap, Pgbd5, Cog2, Tarbp1, Gm31718, Nrp1, Mir1903, Gm10718, Mmp3, Gm47321, Gm47319,
Gpr83, Vstm5, Gm22620, Gm24357, Gm23455, Pin1, Icam1, Slc44a2, Gm39302, Dnm2, AB124611, Zfp810, Bmper, Acad8, Thyn1, Igsf9b, Zbtb44, ENSMUSG00000097701, Gm27240, ENSMUSG00000110774, Ddx25, Pus3, Tbrg1, Panx3, Or8g51,
Gm47347, Or8g53, Or8g54, Zfp202, Scn3b, ENSMUSG00000111189, Grik4, Pou2f3, Thy1, Rnf26, Gm26737, Gm49380, Gm47255, ENSMUSG00000110972, Dpagt1, Cxcr5, Gm47232, Ddx6, ENSMUSG00000110773, Scn2b, Bud13, Pih1d2, Nkapd1, Cryab, Hspb2,
Gm25558, Gm47828, Rdx, Slc35f2, ENSMUSG00000087801, Psma4, AY074887, Gm47237, Ptpn9, Sema7a, Tbc1d21, 1700072B07Rik, Parp6, Gm49759, Gm19208, Pias1, Map2k5, Gm2553, Gm22571, Gm23344, ENSMUSG00000094411, Gm48855, Tipin, ENSMUSG00000095892, Spg21,
Ciao2a, Gm23428, Aph1c, Gm17098, C2cd4b, ENSMUSG00000086399, ENSMUSG00000087744, Gm37660, ENSMUSG00000096559, Gm27186, Arpp19, Klhl31, Gclc, ENSMUSG00000065037, Myo6, Gm28552, Sh3bgrl2, Ttk, Tent5a, Ube3d, Snx14, ENSMUSG00000111666, Gm29139, Plscr4, Gm16262,
Gm37805, Gm50488, Rab6b, ENSMUSG00000099373, Col6a6, Dusp7, Rpl29, Gm37612, Tusc2, Gm9917, ENSMUSG00000088955, Apeh, Dag1, Ccdc71, Nckipsd, Gm37284, Dhx30, Smarcc1, Elp6, Setd2, Ccdc12, Susd5, Myd88, Acaa1a, Scn5a

Transcription factor: Jun (Jun proto-oncogene, AP-1 transcription factor subunit)
